Organism: Xenopus tropicalis
Source: Gene Ontology annotations
Aspect: molecular function
Evidence codes: IBA biological aspect of ancestor; IEA electronic annotation

Genes annotated directly (1):
- ddc: enables, IEA; IBA

GO term: aromatic-L-amino-acid decarboxylase activity
Catalysis of the reaction: L-amino acid + H+ = R-H + CO2.
Identifier: GO:0004058
Parent terms: is a carboxy-lyase activity
